GO term: phosphatidylinositol-mediated signaling
Species: Candida tropicalis MYA-3404
Database: Gene Ontology annotations
Description: The series of molecular signals in which a cell uses a phosphatidylinositol-mediated signaling to convert a signal into a response. Phosphatidylinositols include phosphatidylinositol (PtdIns) and its phosphorylated derivatives.
Identifier: GO:0048015
Synonyms: phosphatidylinositol-mediated signal transduction; phosphatidylinositol-mediated signalling; phosphoinositide-mediated signaling; phosphoinositide-mediated signalling
Parent terms: is a intracellular signal transduction
Aspect: biological process
Evidence codes: IEA electronic annotation

Genes annotated directly: acts upstream of or within, IEA (8):
VPS34, STT4, SUR7, PIKA, CTRG_05289, CTRG_06238, CTRG_05775, INP51
